# PMC3806867-pone.0077232.s004.xlsx-VENNTURE Gene List UP-15

Organism: Homo sapiens
Source: Enrichr library Rummagene signatures
Set type: gene sets mined from supplementary tables of open-access papers
Resource: https://rummagene.com/

Labelled up (12):
- ADM (adrenomedullin)
- ARID5B (AT-rich interaction domain 5B)
- ARPC5 (actin related protein 2/3 complex subunit 5)
- BHLHE40 (basic helix-loop-helix family member e40)
- BIRC3 (baculoviral IAP repeat containing 3)
- CITED2 (Cbp/p300 interacting transactivator with ED-rich tail 2)
- COA5 (cytochrome c oxidase assembly factor 5)
- COL12A1 (collagen type XII alpha 1 chain)
- DEGS1 (delta 4-desaturase, sphingolipid 1)
- ERP27 (endoplasmic reticulum protein 27)
- IGFBP5 (insulin like growth factor binding protein 5)
- MARCKS (myristoylated alanine rich protein kinase C substrate)

Study: PMC3806867
